protoporphyrin ferrochelatase activity
Mus musculus, Gene Ontology annotations

Catalysis of the reaction: heme B (protoheme) + H+ = Fe(2+) + protoporphyrin IX.

Identifier: GO:0004325
Synonyms: ferro-protoporphyrin chelatase activity; protoheme ferro-lyase (protoporphyrin-forming); protoheme ferro-lyase activity; protoheme ferrolyase activity
Parent terms: is a lyase activity
Aspect: molecular function
Evidence codes: IBA biological aspect of ancestor; IDA direct assay; IEA electronic annotation; IMP mutant phenotype; ISO sequence orthology

Genes annotated directly (1):
- Fech (ferrochelatase): enables, IDA PMID:12149233; IDA PMID:14981080; IDA PMID:15496139; IMP (part of heme A biosynthetic process) PMID:15677551; 13 more
